GO term: cytotoxic T cell pyroptotic cell death
Species: Homo sapiens
Database: Gene Ontology annotations
Description: A pyroptotic cell death process that occurs in a cytotoxic T cell.
Identifier: GO:1902483
Parent terms: is a pyroptotic cell death
Aspect: biological process
Evidence codes: IDA direct assay

Genes annotated directly (2):
- GSDMB (gasdermin B): involved in, IDA PMID:28154144; IDA PMID:32299851; IDA PMID:34022140; IDA PMID:36599845; 2 more
- GZMA (granzyme A): involved in, IDA PMID:32299851
